Gene set: Ganglioside GD2 (d18:0/12:0)
Species: Homo sapiens
Database: Harmonizome dataset HMDB Metabolites of Enzymes
Link: http://www.hmdb.ca/metabolites/HMDB11837
Set type: metabolite
Association: protein-metabolite associations by manual literature curation
Measurement: association by literature curation

Genes (39):
- PIGX (phosphatidylinositol glycan anchor biosynthesis class X)
- PIGW (phosphatidylinositol glycan anchor biosynthesis class W)
- PIGA (phosphatidylinositol glycan anchor biosynthesis class A)
- CPTP (ceramide-1-phosphate transfer protein)
- GLTP (glycolipid transfer protein)
- CD1A (CD1a molecule)
- PIGK (phosphatidylinositol glycan anchor biosynthesis class K)
- PIGT (phosphatidylinositol glycan anchor biosynthesis class T)
- GLTPD2 (glycolipid transfer protein domain containing 2)
- PIGO (phosphatidylinositol glycan anchor biosynthesis class O)
- PIGF (phosphatidylinositol glycan anchor biosynthesis class F)
- GBA2 (glucosylceramidase beta 2)
- CD1D (CD1d molecule)
- GPAA1 (glycosylphosphatidylinositol anchor attachment 1)
- LBP (lipopolysaccharide binding protein)
- PIGM (phosphatidylinositol glycan anchor biosynthesis class M)
- PIGN (phosphatidylinositol glycan anchor biosynthesis class N)
- PIGY (phosphatidylinositol glycan anchor biosynthesis class Y)
- PIGU (phosphatidylinositol glycan anchor biosynthesis class U)
- CD1C (CD1c molecule)
- PLEKHA8P1 (pleckstrin homology domain containing A8 pseudogene 1)
- PLEKHA8 (pleckstrin homology domain containing A8)
- B3GALT5 (beta-1,3-galactosyltransferase 5)
- GM2A (ganglioside GM2 activator)
- CD1E (CD1e molecule)
- PIGB (phosphatidylinositol glycan anchor biosynthesis class B)
- PIGS (phosphatidylinositol glycan anchor biosynthesis class S)
- B3GNT5 (UDP-GlcNAc:betaGal beta-1,3-N-acetylglucosaminyltransferase 5)
- PIGV (phosphatidylinositol glycan anchor biosynthesis class V)
- PIGZ (phosphatidylinositol glycan anchor biosynthesis class Z (Gwada blood group))
- PIGG (phosphatidylinositol glycan anchor biosynthesis class G (EMM blood group))
- PIGQ (phosphatidylinositol glycan anchor biosynthesis class Q)
- PIGC (phosphatidylinositol glycan anchor biosynthesis class C)
- PIGL (phosphatidylinositol glycan anchor biosynthesis class L)
- PIGH (phosphatidylinositol glycan anchor biosynthesis class H)
- CD1B (CD1b molecule)
- NPC2 (NPC intracellular cholesterol transporter 2)
- GBGT1 (globoside alpha-1,3-N-acetylgalactosaminyltransferase 1 (FORS blood group))
- PIGP (phosphatidylinositol glycan anchor biosynthesis class P)
